12970791-Table2a
Homo sapiens, Harmonizome dataset GeneSigDB Published Gene Signatures

Study: PMID:12970791
Link: http://genesigdb.org/genesigdb/signaturedetail.jsp?signatureId=12970791-Table2a
Set type: PubMedID
Association: gene-PubMedID associations by PubMedID of publication reporting gene signature
Measurement: association by data aggregation

Genes (10):
BAALC, BACH1, DDX5, FLT3, GLIPR1, H2BC19P, IFIT1, IFITM2, LBH, TOPORS
